# Glyceraldehyde 3 phosphate dehydrogenases (GAPDH)

Organism: Drosophila melanogaster
Source: FlyBase gene groups

Members (3):
- CG9010 (uncharacterized protein)
- Gapdh1 (Glyceraldehyde 3 phosphate dehydrogenase 1)
- Gapdh2 (Glyceraldehyde 3 phosphate dehydrogenase 2)

Identifier: FBgg0001625
Parent terms: subgroup of Aldehyde or oxo oxidoreductases, nad or nadp as acceptor (OXRAONAD)
